Factor: trem (trade embargo)
Species: Drosophila melanogaster
Database: ChIP-Atlas target genes
Method: ChIP-seq peaks within 1 kb of the transcription start site, averaged over public experiments; at most 1,000 genes are listed

Genes ranked by mean peak score (1000):
pan, Wdr62, mRpS31, hzg, PNPase, Gprk2, CG4839, Ent1, tej, Plc21C, Sema1b, HPS4, CG42561, RpL23, CG13531, Abl, CG9801, Nasp, fal, alph, CG31041, Drp1, RpS28a, Mgat2, Axn,
Yod1, CG15213, Or9a, Neb-cGP, nej, spoon, Usp16-45, Gbeta76C, CG8765, IntS8, Xe7, Atg17, tai, CG9586, CG2656, CG14610, Tsen15, CG5895, Glyp, CG4259, stc, sfl, Vps8, Sfmbt, CG5439,
CG43925, RhoBTB, Ide, CrebB, Shark, usp, CG4313, Actn, CG9967, sesB, Ant2, wdn, Prp39, Usp5, BtbVII, CG42495, Polr2H, CG11247, goe, Syx7, Alp1, oaf, Slh, CG34376, CG34288,
Uxt, PolD3, dbe, VhaPPA1-2, RpS5b, PNUTS, spag, DnaJ-60, CG42568, mthl2, TM9SF3, zyd, Polr1B, CG6454, CG5746, CG6966, stwl, CG3919, RpL41, NaCP60E, Pih1D1, MRP, msps, IKKbeta, CG5013,
Mdh2, CG7168, eIF1, Trs31, RpL28, ND-B15, CG10151, XRCC1, CG3309, stx, ras, Egfr, CG30289, hyd, tant, Jon65Ai, Top2, CG10026, pen-2, Ote, alien, Try29F, CG5913, CG18661, CG2258,
Hpr1, CG46303, CG11279, Son, Kap-alpha3, dgt5, CG8545, wcy, CG4949, Noc3, CG10053, scaf6, Papst2, Prosalpha5, Raf, CG13398, Akap200, CG14721, r2d2, Herp, ppk29, eEF5, CG8064, CG14312, qkr58E-3,
PolE4, CG8155, Arf6, CG5455, loaf, Pcd, CG34296, Mad1, Drep2, cact, SoYb, Ndf, CG4278, CG31875, twin, cav, CG10628, Dus3, U4-U6-60K, CG7564, conv, Sps1, Cdc23, CG31683, CG18858,
CG8677, Atg18b, woc, eIF3c, CG14262, CG14260, CCHa1-R, RtGEF, La, Pglym78, CG14511, CG11882, VhaM9.7-a, CG1273, CG11586, l(3)07882, SF1, CG3097, PolQ, larp, Tsp86D, SelR, Lerp, IntS12, CSN5,
CG42232, Tctp, SdhC, PolA1, alc, CG8788, CG44286, Uros2, CG9590, wde, CG10418, aurA, CG8768, CG3281, TppII, ND-MWFE, CG31687, eRF3, SC35, plu, RpS18, PCNA, CG8908, chif, CG4455,
Hyls1, alpha-Man-Ib, Pdhb, mRpL23, CG8993, CG1317, Rab10, CG17068, colt, HINT1, fh, Bap111, yem, Ctl2, ZnT77C, Prat, ND-39, CG7272, CG32425, Rfk, kipf, Sin3A, IscU, CG8379, Amph,
MagR, CG12379, Mdh1, Cnot4, roh, eIF2Bdelta, VhaSFD, Tsen2, CG30414, tyf, garz, Tip60, CG8841, scu, RhoGAP16F, CG34033, CG1648, Alp13, wac, DIP2, Cirl, CG8642, Tcs3, Golgin104, msl-1,
CG10336, Stt3B, CG11839, CG11836, CG15118, CG15111, Ssadh, mRpL1, CG9626, stil, Ak6, Tim10, Ppcdc, CG42497, CG42496, nmd, Pitslre, CG4186, CG4074, CG4042, mus312, mrva, CG42307, TM9SF2, Fs(2)Ket,
Cpsf160, Asx, Girdin, MnM, Bet5, Rtc1, Pdcd4, CG32625, CG9356, CG8135, BBIP1, CG14322, RpL10Ab, CG5946, CG11597, Prp16, CG11590, l(1)G0020, CG1789, CG9427, CG8319, Rme-8, Ctr9, Nt5a, Sumo,
neur, hyx, Su(H), CIAPIN1, obe, Trissin, mbc, Nup98-96, l(3)73Ah, Syx8, CG32163, Naus, CG46306, CG13004, EMC3, Dpy-30L1, Exd2, CG5281, CG17230, alpha4GT1, Prp40, CG5608, shrb, pico, Prp38,
CG30344, CG5167, Cyp9f2, CG5196, CG16935, CG13344, Rab1, Idi, AP-2sigma, sub, mRpL3, Graf, CG10931, Tina-1, ssp2, Nxf3, Meics, nero, mip130, awd, Taf7, Rbcn-3B, Edem1, EMC1, CG1910,
cv, PGAP1, Srlp, Aos1, scny, Ppat-Dpck, elB, Orai, arm, Ldaf1, CG30323, Surf1, Uqcc1, Obp47b, CG7741, CG15674, CG10321, ValRS-m, CG5653, CG5021, CG42724, CG10286, CG13901, CG13887, P58IPK,
GstE13, zetaCOP, ytr, gbb, eIF6, CG13032, Neurl4, CG6833, barc, Aef1, dia, Rhau, Rrp40, Eno, CG31937, ver, Gcn5, CG15099, CG10274, achi, CG13151, twr, CG1307, Fem-1, msk,
Arp3, Rox8, CG5986, Vps33B, Fur1, tws, sw, CG31140, cu, Top1, CG18577, CG7044, Tbc1d22, rhi, Oxp, CG5292, Smug, ORY, Myo61F, rumi, Usp12-46, CG7029, l(3)80Fg, Ns4, Amacr,
CG10804, CG10802, Sin1, CG9467, CG8526, CG17385, mRpL19, SkpA, Hmt4-20, nod, CG5199, Tlk, Rala, Cyp1, Taf12, Ho, CG18476, oxt, CG13807, Vti1b, Vha100-2, Myo31DF, CG6094, CG9992, CG4239,
Spn88Eb, Mau2, CG5916, Mic26-27, mtm, CG9117, CG8128, CG31643, CG10681, CG10638, CG3408, CG14903, TfIIFalpha, CG1024, CG3556, tefu, NSD, Hsc70-4, BOD1, CG4686, CG4572, mRpL37, Rbp1, Mnr, Tpr2,
CG31360, CG31251, EMC2A, CG3534, MED7, Cap-H2, drpr, CG42372, CG30100, CG8578, ArgRS, Sf3b2, GABPI, CG17219, CG7115, beta3GalTII, Gle1, dlp, RecQ5, CG1764, CG1622, CG7747, Atg9, nanos, CG11779,
mod(mdg4), glu, ChLD3, Tao, Not1, Nt5c, squ, grp, anchor, Vps60, Rpt2, CG13599, muc, vir, Ice1, wmd, levy, SrpRbeta, CG6511, CG32022, abs, CG14641, Su(var)2-HP2, Sec61beta, MCU,
MED21, CG30103, Lar, Cox17, CG15027, sqh, dtn, CG14434, eIF3m, CG8323, retm, frj, d4, Ire1, Mrm2, gpp, Dmtn, noi, Vha26, CG31249, Arl4, dome, Ubqn, sturkopf, Herc4,
vilya, su(sable), dwg, Dredd, CG5757, CG5098, CG5510, psidin, PIG-L, hrm, CG1344, ND-20, rtv, Dlic, PolA2, CG31064, Pep, mRpS17, l(1)G0320, RpS28b, Nop60B, CG7878, CG10324, CCT3, Hsp70Bb,
rux, MCTS1, CG32700, CG12991, Ankle2, Lrp4, CycD, Dci, RpL15, DCTN1-p150, CG8833, raskol, Rnp4F, MESK4, EMC2B, CG31274, phr6-4, CG42336, CG2608, Syx16, HERC2, CG11141, CG11127, Pss, Nubp2,
Paip2, cer, SdhA, CG2611, CG18810, Pi4KIIalpha, CG14671, CG12746, dmpd, l(3)mbt, Pisd, PICK1, IFT43, Atg6, nbs, defl, Vsp37A, Ranbp16, spdi, CG13365, l(3)psg2, Hakai, RpS15Ab, Orc1, Lsm10,
CG12343, CG12325, PMCA, Hcf, brm, Rrp45, CG4768, Arl1, Atg13, mys, fs(1)h, Hsp70Bc, pho, mthl1, SNRPG, mRpL17, Tudor-SN, CG34263, Pvr, IntS3, CG17883, DIP1, yki, Gpat4, jigr1,
sordd1, CG5381, CG4995, fl(2)d, Idh3a, CoRest, CG13339, eIF4G1, mor, Hel89B, Itpr, apolpp, Zyx, CG31637, Esyt2, Cftr, Camp, CG16952, wap, Usp2, Dap160, pths, alpha-Man-IIb, step, mus201,
D12, Chrac-14, CG1416, ATbp, cue, Psa, Slip1, CG46466, CG12024, Mco4, Srx, ema, Fmr1, Ttc1, ago, Pak, Echs1, Rpn1, Mtr3, ND-49, Ephrin, sordd2, CG15602, IKKepsilon, Dd,
CG31678, CG1486, Gyf, kibra, tral, sti, CG9213, CG42299, Ubr3, RpS14b, RpS14a, Dhdds, Tpi, Usp47, DnaJ-1, Galphai, dpr5, mth, Ptpmeg, CycK, Crk, CG42748, Caf1-105, CG11777, dco,
CG11771, Fancm, Cul1, CG12159, MSBP, CG15916, cos, Dhx15, Acp36DE, gem, CG46319, RpS5a, Chchd2, CG44666, CG43711, CG13096, RpL5, CG32554, CG17490, lawc, Trf2, Muc26B, Hgsnat, CG4041, S6KL,
CG6961, RpS13, Pp2A-29B, MAN1, Chi, CSN8, HUWE1, PSMG1, CG10979, rdgBbeta, CG12096, Bap60, rgr, kat80, Prosalpha4, Lnpk, Mob2, CG7394, Trap1, Pym, Bap170, TTLL4B, Rcd2, Scm, Dh44,
CG6565, Bdp1, nuf, nan, His4:CG33909, His4:CG33905, His4:CG33903, His4:CG33901, His4:CG33889, His4:CG33887, His4:CG33885, His4:CG33883, His4:CG31611, His3:CG33866, His3:CG33863, His3:CG33860, His3:CG33857, His3:CG33854, His3:CG33851, His3:CG33848, His3:CG33845, His3:CG33842, His3:CG33839, His3:CG33836, His3:CG33833,
His3:CG33830, His3:CG33827, His3:CG33824, His3:CG33821, His3:CG33818, His3:CG33815, His3:CG33812, His3:CG33809, His3:CG33806, His3:CG33803, His3:CG31613, His2B:CG33904, His2B:CG33898, His2B:CG33896, His2B:CG33894, His2B:CG33892, His2B:CG33890, His2B:CG33868, crc, Mondo, fra, Stim, Cbp20, CG8924, CG7218,
smid, ebi, SMSr, RNASEK, G9a, CG3038, AP-2alpha, TM4SF, Usp14, CG4972, her, Trpgamma, Yeti, CG11791, pr, neb, UQCR-C2, Rpn12, Pi3K92E, Lrrk, RpS15, Rca1, CG4927, sstn, Tpc1,
ScpX, Plp, Nrg, GlyRS, CG17597, RIOK2, GlnRS, Gprk1, mtTFB1, Ccdc56, CG11658, Prosalpha6, Npc1a, CG6923, CG43062, Grip71, Faf2, Dlg5, CG4970, CG11076, ATPsynbeta, CG31195, Rpn5, Pis, Hat1,
Hap40, r, Nemp, Ssdp, CG7985, CG31998, CG12713, eEF1beta, Psi, CG8671, AP-1gamma, l(3)76BDm, asf1, sxc, Sgs3, CG7512, wol, Scgalpha, RasGAP1, CG18259, cmet, cana, Fis1, CkIIbeta, RpS10b,
CG30377, AGO2, CG7156, 14-3-3epsilon, pre-mod(mdg4)-Y, pre-mod(mdg4)-X, pre-mod(mdg4)-W, pre-mod(mdg4)-V, pre-mod(mdg4)-U, pre-mod(mdg4)-E, pre-mod(mdg4)-C, pre-mod(mdg4)-AE, pre-mod(mdg4)-AD, pre-mod(mdg4)-AB, ifc, eas, CG11403, mRpS30, Paf-AHalpha, Rga, IntS6, ERR, Rtel1, CG12054, Atu,
Atg18a, ATPsynC, l(3)L1231, CG9003, CG34228, CG1640, Rab5, Ehbp1, BEAF-32, Axud1, Sec16, CG1824, syd, Srp9, Rrp42, Prosbeta1, ND-B17.2, Zmynd8, Arpc5, pod1, C3G, kdn, Spn88Ea, CG8405, Clamp,
Cals, Arf4, ksh, ken, Pfrx, CG14200, CG12204, tea, sel, magu, aurB, Stam, Dnz1, CG1513, Utx, dx, RpL7A, Ranbp21, Elys, Cyt-c-d, CG31808, ova, eEF1delta, Nf-YA, Srg3
